GO term: synaptic vesicle exocytosis
Species: Bos taurus
Database: Gene Ontology annotations
Description: Fusion of intracellular membrane-bounded vesicles with the pre-synaptic membrane of the neuronal cell resulting in release of neurotransmitter into the synaptic cleft.
Identifier: GO:0016079
Parent terms: is a regulated exocytosis; is a establishment of localization in cell; is a vesicle-mediated transport in synapse; is a signal release from synapse; part of neurotransmitter secretion; part of synaptic vesicle cycle
Child terms with annotated genes: synaptic vesicle priming (7); synaptic vesicle fusion to presynaptic active zone membrane (5); calcium ion-regulated exocytosis of neurotransmitter (2); calcium-dependent activation of synaptic vesicle fusion (4)
Aspect: biological process
Evidence codes: IBA biological aspect of ancestor; IEA electronic annotation; ISS sequence or structural similarity

Genes annotated directly (6):
- CPLX2 (complexin 2): involved in, IBA
- CPLX3 (complexin 3): involved in, IBA; IEA
- CPLX1 (complexin 1): involved in, IBA
- RAB3A (RAB3A, member RAS oncogene family): involved in, ISS; IBA
- VAMP2 (vesicle associated membrane protein 2): involved in, ISS
- CPLX4 (complexin 4): involved in, IBA

Genes annotated directly: involved in, IEA (5):
CADPS, CADPS2, PPFIA3, SNCA, UNC13C

Further genes annotated to more specific terms (14):
SYT1, SNAP29, SYT8, SV2A, RPH3A, STXBP2, RIMS1, STX19, STXBP1, SNAP25, OTOF, STX1B, RPH3AL, SNAP47
